Signature: Uterine_Rajkumar09_20genes
Species: Homo sapiens
Database: GeneSigDB
Description: Additional File 2. Genes significant by different methods of analysis of the microarray data.  Table 1 - Sorted by p-value of the univariate test. Class 1: FAILED; Class 2: NED. The first 112 genes are significant at the nominal 0.0015 level of the univariate test There are 20 genes with a fold change of 2 or above.
Tissue: Uterine
Study organism: Human
Platform: Custom cDNA Array
Source paper: PMID 19832977, TableS11

Genes (17):
- DPAGT1 (dolichyl-phosphate N-acetylglucosaminephosphotransferase 1)
- NDUFA10 (NADH:ubiquinone oxidoreductase subunit A10)
- UBE2C (ubiquitin conjugating enzyme E2 C)
- BIRC2 (baculoviral IAP repeat containing 2)
- YAP1 (Yes1 associated transcriptional regulator)
- PLA2G6 (phospholipase A2 group VI)
- ST6GALNAC4 (ST6 N-acetylgalactosaminide alpha-2,6-sialyltransferase 4)
- THOC6 (THO complex subunit 6)
- VPS16 (VPS16 core subunit of CORVET and HOPS complexes)
- MYRF (myelin regulatory factor)
- CES2 (carboxylesterase 2)
- TRAPPC6A (trafficking protein particle complex subunit 6A)
- IGKV1D-13 (immunoglobulin kappa variable 1D-13)
- IGLJ3 (immunoglobulin lambda joining 3)
- MMP3 (matrix metallopeptidase 3)
- ASB16 (ankyrin repeat and SOCS box containing 16)
- HCRTR1 (hypocretin receptor 1)
